secondary lysosome
Homo sapiens, Harmonizome dataset COMPARTMENTS Curated Protein Localization Evidence Scores

Vacuole formed by the fusion of a lysosome with an organelle (autosome) or with a primary phagosome. (Gene Ontology, GO_0005767)

Set type: cellular component
Association: protein-cellular component associations by integrating evidence from manual literature curation
Measurement: association by literature curation

Genes (8):
- CRHBP (corticotropin releasing hormone binding protein)
- ADAM8 (ADAM metallopeptidase domain 8)
- NCF1C (neutrophil cytosolic factor 1C (pseudogene))
- NCF2 (neutrophil cytosolic factor 2)
- NCF1 (neutrophil cytosolic factor 1)
- NCF4 (neutrophil cytosolic factor 4)
- LAMP1 (lysosome associated membrane protein 1)
- HRG (histidine rich glycoprotein)
